Organism: Homo sapiens
Source: Harmonizome dataset DISEASES Text-mining Gene-Disease Association Evidence Scores
Set type: disease
Association: gene-disease associations from automated text-mining of biomedical literature
Measurement: association by text-mining

Genes (11):
- NUTM2B (NUT family member 2B)
- PLD1 (phospholipase D1)
- YWHAE (tyrosine 3-monooxygenase/tryptophan 5-monooxygenase activation protein epsilon)
- MB (myoglobin)
- ENO2 (enolase 2)
- NES (nestin)
- SHH (sonic hedgehog signaling molecule)
- CHGA (chromogranin A)
- F8 (coagulation factor VIII)
- MTOR (mechanistic target of rapamycin kinase)
- CCND1 (cyclin D1)

Gene list: kidney clear cell sarcoma
A kidney sarcoma that has_material_basis_in clear cells that are characterized as cells that look clear when viewed under a microscope. (Human Disease Ontology, DOID_4880)
